Gene list: Vaticanol B
Species: Homo sapiens
Database: Harmonizome dataset CTD Gene-Chemical Interactions
Link: http://ctdbase.org/detail.go?type=chem&acc=C522219
Set type: chemical
Association: gene-chemical associations by manual literature curation
Measurement: association by literature curation

Genes (7):
DDIT3, HSP90B1, HSPA5, NOS2, PDIA2, PTGS2, TNF
